Organism: Homo sapiens
Source: miEAA, NPInter precursor

microRNAs (2):
- hsa-mir-196a-2
- hsa-mir-98

microRNA set: NONHSAG039954
